Organism: Homo sapiens
Source: Rat Genome Database disease ontology annotations
Evidence codes: EXP inferred from experiment; IAGP association of genotype and phenotype

Genes annotated directly (1):
- CC2D1A (coiled-coil and C2 domain containing 1A): EXP from CTD; IAGP from ClinVar; IAGP from OMIM; 3 more

Disease: autosomal recessive intellectual developmental disorder 3
An autosomal recessive intellectual developmental disorder that has material basis in homozygous mutation in the CC2D1A gene on chromosome 19p13.
Identifier: DOID:0081179
Synonyms: CC2D1A-RELATED CONDITION; CC2D1A-RELATED DISORDERS; INTELLECTUAL DISABILITY, AUTOSOMAL RECESSIVE 3; mental retardation, autosomal recessive 3; MRT3
Parent terms: is a autosomal recessive intellectual developmental disorder
